Organism: Dictyostelium discoideum
Source: Gene Ontology annotations
Aspect: molecular function
Evidence codes: IBA biological aspect of ancestor

Genes annotated directly (1):
- DDB_G0279427 (sestrin-like protein): enables, IBA

Further genes annotated to more specific terms (24):
- DDB_G0279951 (AhpC/TSA family protein)
- DDB_G0279973 (AhpC/TSA family protein)
- DDB_G0268192 (AhpC/TSA family protein)
- prdx4 (thioredoxin peroxidase)
- DDB_G0275755 (AhpC/TSA family protein)
- poxA (animal heme peroxidase family protein)
- DDB_G0273789 (Dyp-type peroxidase family protein)
- DDB_G0291366 (hypothetical protein)
- prdx5 (hypothetical protein)
- DDB_G0273083 (Dyp-type peroxidase family protein)
- DDB_G0269256 (AhpC/TSA family protein)
- DDB_G0269392 (AhpC/TSA family protein)
- DDB_G0285273 (AhpC/TSA family protein)
- DDB_G0269260 (AhpC/TSA family protein)
- catB (hypothetical protein)
- DDB_G0269418 (osmotically inducible family protein)
- DDB_G0268884 (osmotically inducible family protein)
- DDB_G0269270 (AhpC/TSA family protein)
- DDB_G0290889 (hypothetical protein)
- catA (hypothetical protein)
- DDB_G0279949 (AhpC/TSA family protein)
- DDB_G0282517 (AhpC/TSA family protein)
- DDB_G0290291 (hypothetical protein)
- DDB_G0272280 (AhpC/TSA family protein)

GO term: oxidoreductase activity, acting on peroxide as acceptor
Catalysis of an oxidation-reduction (redox) reaction in which the peroxide group acts as a hydrogen or electron acceptor.
Identifier: GO:0016684
Parent terms: is a oxidoreductase activity
Child terms with annotated genes: peroxidase activity (24)
